# Arthrogryposis, Impaired Intellectual Development, and Seizures

Organism: Rattus norvegicus
Source: Rat Genome Database disease ontology annotations
Evidence codes: ISO sequence orthology

Genes annotated directly (7):
- Flnb (filamin B): ISO from ClinVar
- Gbe1 (1,4-alpha-glucan branching enzyme 1): ISO from ClinVar PMID:25741868
- Myh3 (myosin heavy chain 3): ISO from ClinVar PMID:25741868
- Nalcn (sodium leak channel, non-selective): ISO from ClinVar PMID:25741868
- Slc35a3 (solute carrier family 35 member A3): ISO from OMIM; ISO from ClinVar PMID:16199547
- Syne1 (spectrin repeat containing nuclear envelope protein 1): ISO from ClinVar PMID:25741868
- Ttn (titin): ISO from ClinVar

Identifier: DOID:9008858
Synonyms: AMRS; arthrogryposis, mental retardation, and seizures; arthrogryposis syndrome; AUTISM SPECTRUM DISORDER - EPILEPSY - ARTHROGRYPOSIS SYNDROME; SLC35A3-related condition
Parent terms: is a arthrogryposis multiplex congenita; is a intellectual disability; is a epilepsy
